# ISTMES1

Organism: Homo sapiens
Source: Harmonizome dataset CCLE Cell Line Gene CNV Profiles
Set type: cell line
Association: gene-cell line associations by copy number variation of gene across cell lines
Measurement: copy number variation by microarray

disease: mesothelioma (Cell Line Ontology, CLO_0006972)

High copy number (37):
CREBBP, GRAPL, ESRRG, LOC645513, PDE5A, TMPRSS2, FGF1, PWRN2, MIR4645, FOXQ1, GMDS-DT, FOXF2, SERPINB1, LINC01600, ECI2, PRP4K, FAM217A, FAM50B, TEX56P, SERPINB9P1, WRNIP1, TUBB2B, TUBB2A, LOC100507194, BPHL,
SERPINB6, LINC01011, SERPINB9, FOXC1, MYLK4, RIPK1, HTATSF1P2, PSMG4, NQO2, PXDC1, HUS1B, LOC285768

Low copy number (731):
MAPK1, AKAIN1, DLGAP1-AS5, PPM1F, TOP3B, TENT5A, LINC01387, ZBTB14, MIR4317, MYOM1, LINC00667, BTBD16, GRM5, EPB41L3, RNU6-35P, SRD5A3-AS1, SRD5A3, TMEM165, CLOCK, NMU, PDCL2, LNX1-AS1, FIP1L1, LNX1-AS2, RPL21P44,
AS3MT, CYP17A1, BORCS7-ASMT, BORCS7, SFXN2, ARL3, SHISAL1, LRRC74BNL, P2RX6P, P2RX6, SLC7A4, CDH7, OAZ2, SPINK2, CEP135, NOA1, POLR2B, ARL9, CRACD, PAICS, AASDH, PPAT, LOC727896, LPIN2, VLDLR,
DLGAP1, LOC440896, SNORA26, DANCR, MIR4449, ERVMER34-1, LINC01618, USP46, SGCB, SPATA18, RASL11B, LRRC66, DCUN1D4, CHIC2, CNNM2, TRIM8, CRKL, LOC642929, SNAP29, LRRC74B, AIFM3, VPREB1, SYNE2, GSX2, HOPX,
EXOC1, REST, SPMAP2L, LNX1, KCNV2, PUM3, TBC1D22A, GUCY1A2, VLDLR-AS1, WBP1L, AQP7P3, THAP7-AS1, PGM5P2, KDR, PTPRG, PDGFRA, KIT, THAP7, LZTR1, ZNG1F, FOXD4L6, ST6GALNAC3, LOC644145, SCFD2, APELA,
VWC2L, MST1P2, IGFBP7, EIPR1, ATP8A1, CYCSP52, ETV3, ETV3L, SH2D2A, INSRR, FCRL4, CRABP2, ISG20L2, MRPL24, METTL25B, HDGF, PRCC, CD1C, CD1A, LOC646268, RFX3, MIR3120, DNM3OS, MIR214, MIR199A2,
VAMP4, MYOC, METTL13, PIGC, NES, BCAN, NCOA7, CROCCP2, MIR557, HSD3B2, RAP2B, SLC33A1, SNX17, EIF2B4, GTF3C2-AS1, PPM1G, FTH1P3, MPV17, DNAJC5G, GCKR, NRBP1, IFT172, ZNF513, UCN, KRTCAP3,
GTF3C2, FNDC4, TRIM54, SLC30A3, KHK, EMILIN1, SLC5A6, PREB, CGREF1, TCF23, OST4, PRR30, ABHD1, SPATA31H1, CIMIP2C, CIB4, ATRAID, SSR3, TIPARP-AS1, TIPARP, CCNL1, PA2G4P4, LINC00881, PTX3, MST1L,
FCRL5, FCRL3, CD5L, FCRL2, FCRL1, MIR765, LRRC71, ARHGEF11, OR10K2, CD1B, GORAB, FMO6P, FMO2, TOP1P1, SELE, PRRX1, TNFSF4, TNFSF18, PRDX6, LOC730159, ANKRD45, KLHL20, FASLG, SUCO, C1orf105,
METTL18, MIR9-1HG, MIR9-1, TTC24, NAXE, GPATCH4, RHBG, HAPLN2, MIR1295B, FMO3, MIR1295A, BGLAP, TSACC, PAQR6, SMG5, VHLL, TMEM79, GLMP, SNORD44, SNORD79, SNORD78, SNORD74, SNORD75, GAS5, SNORD47,
SNORD77, SNORD81, SNORD80, ZBTB37, GAS5-AS1, SNORD76, CCT3, ABCC6P1, MPC2, ANKRD36BP1, SFT2D2, TIPRL, LOC100505918, XCL2, XCL1, FIRRM, LOC100507537, IGFBP7-AS1, LINC02877, PLCH1, SCYL3, ARHGEF26, ARHGEF26-AS1, DHX36, GPR149,
CCDC121, GPN1, SUPT7L, SLC4A1AP, CENPA, MRPL33, TMEM214, AGBL5, MAPRE3, MLF1, SRP72, HADHB, SELENOI, KCNAB1-AS2, P2RY1, L3MBTL4, SLC66A1LP, LINC00880, LEKR1, JARID2, ADCY10, SIAH2, ERICH6, WWTR1-AS1, EIF2A,
TSC22D2, SERP1, TM4SF4, TM4SF1, TM4SF18, HPS3, HLTF-AS1, GYG1, HLTF, AGTR1, CP, PFN2, LOC646903, OR6K6, OR6N2, OR6N1, OR6K2, NTRK1, PEAR1, OR10T2, OR10R2, OR10K1, OR10Z1, OR10X1, OR6P1,
CD1E, CD1D, PRRC2C, KCNK3, BABAM2-AS1, GFM1, LXN, CENPL, ARL14, C3orf80, MEF2D, SCARNA7, IFT80, TRIM59, MIR16-2, MIR15B, SMC4, NBPF1, B3GALNT1, PMF1-BGLAP, PMF1, IQGAP3, COMMD2, ANKUB1, IL12A,
MIR3919, SELL, RC3H1, CREG1, MIR548AQ, FMO4, ZNF609, TBX19, MAEL, TADA1, ILDR2, POGK, OR6K3, GMPS, DPT, MISO1, SLC35F6, FMO1, HADHA, GAREM2, ADGRF3, SHOX2, KCNAB1-AS1, MIR3121, FLJ23867,
STX6, LINC01699, IER5, CLRN1, CPA3, FMO9P, MNDA, GPR171, AADACP1, DIPK2A, WWTR1, LINC01142, RBKS, MIR4263, DARS2, SLC9C2, KPNA4, SPTSSB, NMD3, AIM2, IFI16, MFSD1, SLC19A2, CCDC181, BLZF1,
PLSCR5, SERPINC1, SDHC, CFAP126, MPZ, ZIC4, ZIC1, OTOL1, RNF13, RGS4, RGS5, RCSD1, SUCNR1, MIR3119-1, MIR3119-2, NTMT2, CYP4F35P, GPR161, LOC100505795, GPA33, RDH14, LINC00626, ATP1B1, STYXL2, TOR3A,
MME, DPYSL5, LOC440700, DRC1, IGSF10, MIR3658, SPTA1, FAM78B, LINC00886, MIR921, CENPO, PTRHD1, HSD17B7, MIR556, UHMK1, C1orf226, SPATA46, LHX4-AS1, MIR4654, TOR1AIP2, CEP350, ACBD6, AADACL2, SHCBP1L, SLITRK3,
RGS8, CLRN1-AS1, VEPH1, GPR87, FCRLA, DUSP12, FCRLB, RPL31P11, LINC01133, OR10J3, CFAP45, DUSP23, OR10J1, CRP, VSIG8, ACKR1, CADM3, CADM3-AS1, RARRES1, RASAL2-AS1, SLC25A44, SEMA4A, F5, GEN1, MSGN1,
RAD51AP2, PCP4L1, NECTIN4, DEDD, USP21, ADAMTS4, PPOX, NR1I3, NDUFS2, TSTD1, ARHGAP30, PFDN2, UFC1, USF1, APOA2, B4GALT3, MIR5187, NIT1, FCER1G, KLHDC9, TOMM40L, PYHIN1, NUF2, OTOF, CD247,
LMX1A, NT5C1B, NT5C1B-RDH14, POU2F1, FAM20B, GPR52, PI4KA, CCDC190, ZNF512, TMCO1, MIR5186, KCNJ10, PIGM, ATP1A2, PEA15, SUMO1P3, DCAF8, NHLH1, CASQ1, NCSTN, SH2D1B, QSOX1, OLFML2B, MR1, RNASEL,
ZNF648, DHX9, LOC284648, ITLN1, ITLN2, CPB1, MRPS14, SLAMF7, LY9, P2RY13, PFN4, TP53I3, FKBP1B, SF3B6, ITSN2, LOC100506023, SEC16B, APCS, OR10J5, TAGLN2, IGSF9, FCRL6, SMC6, F11R, LINC00954,
TTC32, MATN3, PLSCR2, PLSCR4, OSR1, MIR4757, ANGPTL1, NPHS2, RAB10, KIF3C, KIAA0040, PEX19, RGS16, KCNJ9, IGSF8, SLAMF6, CD84, UAP1, COPA, TOR1AIP1, RGSL1, LINC00272, GLUL, TEDDM1, ERC2,
MYH8, LAMC1, TNN, SCARNA3, P2RY14, SI, MFSD2B, WDCP, P2RY12, OR6Y1, ATF6, FAM228A, LOC730102, MIR488, MBNL1-AS1, FCER1A, SLAMF8, SNHG28, DCAF6, ADCY3, TEX35, MIR4424, C1orf220, VSNL1, RHOB,
LAPTM4A, MPZL1, MIR1301, PLOD2, RALGPS2, CYRIA, DTNB, NCOA1, SLAMF1, CACYBP, MYCNOS, MYCN, FAM228B, DNM3, SELP, POMC, DNAJC27, GDF7, RXRG, APOB, SMARCA2, ALDH9A1, HSPA6, ASXL2, FCGR2A,
NPL, VANGL2, KIAA1614, PLSCR1, LDAH, FAM163A, RSRC1, LHX4, SLAMF9, CACNA1E, MED12L, KIFAP3, UBXN2A, BRINP2, LRRC52, KIRREL1, MGST3, PUM2, DNMT3A, EFR3B, LOC645949, KCNS3, PBX1, DDR2, NOS1AP,
DDX1, SLC9A9, PAPPA2, LOC400794, TMEM14EP, RASAL2, MROH9, SCHIP1, WDR35, IQCJ, ABL2, ASTN1, AADAC, ATAD2B, MIR3125, CD244, LINC01192, RBFOX3, LOC100506474, TDRD5, LOC400940, MIR4262, NTSR2, SOX11, LOC100506274,
C1orf94, KCNAB1, KLF11, CYS1, LINC00570, DNAJC27-AS1, COP1, SILC1, TRIB2, LRATD1, CT45A1, ODC1, SNORA80B, KCNF1, PDIA6, MIR4261, RRM2, GRHL1, CPSF3, ITGB1BP1, IAH1, NME7, E2F6, PKD1P1, CD48,
LINC00487, SLC9A9-AS1, GRASLND, LPIN1, MIR4429, SLC66A3, LINC01249, ATP6V1C2, TRAPPC12, KIDINS220, ID2, ADAM17, RNASEH1, ADI1, RNASEH1-DT, LINC01304, CIMIP5, BABAM2, RPS7, XPR1, MBNL1, RSAD2, CMPK2, GREB1, FLJ33534,
MYT1L-AS1, ROCK2, MBOAT2, COLEC11, FAM74A3, SPATA31A3, PXDN, RNF144A, CT45A3, CT45A2, UCK2, YWHAQ, ZNF658, IQCJ-SCHIP1, HPCAL1, NOMO3, DPP6, CAD, SNTG1, BCRP2, ACP1, SDC1, TMEM18, PPM1L, LINC01115,
SELENOT, FCGR3A, ESPNP, ALKAL2, KLHL29, NOL10
